Organism: Homo sapiens
Source: DSigDB
Evidence: text mining of abstracts

Genes named with it (187):
- ABCA1: PMID 21053048, 20615113, 22472075, 23952812, 23074267, 21120617
- ABCC10: PMID 20026617, 20026617, 22899825, 22850177, 24736260, 20308611
- ACE: PMID 21787913, 21787913, 21424707, 20602518, 24824691, 23756395
- ACHE (acetylcholinesterase (Yt blood group)): PMID 20202777, 21339946, 20561592, 22337799, 22783145, 24955095
- ACKR5: PMID 21416058, 21416058, 21616727, 21351537, 21351537, 24067212
- ACOX2: PMID 21636567, 19592484, 22202474, 21778420, 24631572, 21673917
- ACP2: PMID 23934124, 24630960, 25032777, 22777285, 22777285, 22650249
- AGT (angiotensinogen): PMID 22275533, 20238117, 23652594, 21784787, 20462965, 25007056
- AK5: PMID 20435748, 21441373, 20833882, 23983684, 19648339, 22904221
- AKR1B1: PMID 24061874, 23408231, 22525247, 20872822, 21359858, 23506039
- ALB: PMID 22176806, 22353856, 21427840, 19616646, 21985143, 21412215
- ANG: PMID 20238117, 24124187, 23652594, 20462965, 23830850, 20584908
- APEX1: PMID 23229264, 24526904, 24551849, 20422236, 21683885, 22936305
- AQP1: PMID 23195680, 22088433, 23959676, 22254490, 20639513, 20639513
- AQP2: PMID 22693903, 22442212, 22282246, 22282246, 19759267, 24067081
- ARSA: PMID 24840127, 23965191, 23726295, 20499800, 20479668, 21914281
- ASRGL1: PMID 21771705, 23317433, 24579678, 22184928, 24250580, 22265750
- ATP1B1: PMID 23176077, 21338466, 22231706, 21109524, 24034603, 23580756
- ATP8A2: PMID 22282658, 22320966, 22804926, 20429278, 21072561, 20148681
- AURKB: PMID 23651590, 23062027, 24413762, 24278344, 20652492, 22390672
- AVPR1A: PMID 23042188, 21523644, 24376658, 20007345, 24671837, 21737451
- AWAT2: PMID 22611998, 23180224, 20473627, 22559904, 23893507, 23174244
- BBS9: PMID 21563688, 23264502, 23087164, 22977119, 24566829, 24291318
- BCL2: PMID 21731162, 20226146, 20839215, 21690046, 24941852, 21972902
- BDNF-AS: PMID 22991942, 22991942, 20855280, 20335141, 20561592, 20226152
- BTF3P11: PMID 21055594, 23522850, 22161252, 22680299, 24071373, 20459008
- C12orf57: PMID 24261331, 21188520, 23064351, 23334880, 22685102, 24363293
- CASP3: PMID 19650797, 20417988, 20670932, 22906160, 22013807, 19846756
- CCN2: PMID 24152223, 22686086, 22406301, 22190520, 22097344, 20684283
- CD2 (CD2 molecule): PMID 20426272, 24459862, 23598922, 21353355, 24645446, 21938913
- CD34: PMID 21055348, 22474985, 24240485, 23378736, 21672379, 22995801
- CD4: PMID 21425571, 24080297, 24045636, 24095261, 20462048, 22998636
- CD8A: PMID 21425571, 20357504, 22998636, 22550390, 22760963, 23470144
- CDH2 (cadherin 2): PMID 23841780, 22579465, 22498918, 22549391, 20096227, 22013801
- CDKN2A: PMID 21821326, 23202392, 21411219, 22984542, 22069549, 22551202
- CEACAM1: PMID 23327789, 23756875, 22384560, 25032777, 21457838, 23198939
- CFB: PMID 23876654, 24692047, 22937633, 24480277, 20079897, 20209259
- COX8C: PMID 20887356, 20717969, 22707537, 24758697, 22487387, 20351292
- CPB1: PMID 23440440, 23643001, 21273121, 19759267, 21340381, 21303825
- CROT: PMID 23825526, 24960361, 20708821, 22441705, 20430475, 21246286
- CSF2: PMID 22553234, 21194342, 20620538, 19663550, 20941833, 20941833
- CSF3: PMID 21735790, 21545796, 21977864, 22993995, 20702001, 23167836
- CSN2: PMID 22874075, 21183012, 23511012, 22806191, 22904218, 19898933
- CST3: PMID 22717305, 24125620, 20113272, 21827441, 22384545, 24713815
- CXCL12: PMID 21042172, 22013803, 22993995, 24581269, 22330724, 20979695
- CYCS: PMID 20417988, 23162069, 20198692, 25044849, 24394851, 21695808
- CYLD (CYLD lysine 63 deubiquitinase): PMID 23360743, 20346555, 24579973, 23498260, 23131638, 23006551
- CYP2C8: PMID 19597752, 21187832, 24494561, 24494561, 22574603, 22574603
- CYREN: PMID 23221352, 21311484, 20009195, 20526885, 22246567, 21030168
- CYTL1: PMID 23264497, 19783616, 23159747, 23748377, 22843716, 24254741
- DDR2 (discoidin domain receptor tyrosine kinase 2): PMID 20820784, 24558707, 21697521, 20623107, 22508834, 23713253
- DECR1: PMID 23629674, 21769646, 21770897, 21984648, 21466848, 22896039
- DSC2: PMID 23544506, 21137903, 24491740, 22996334, 24032531, 21671199
- EDN1: PMID 22066459, 22066459, 21893990, 24851027, 22859405, 21211220
- EGF: PMID 23094971, 22762256, 23258255, 21040958, 24111534, 24293898
- EPHB2: PMID 23074267, 22573375, 21374892, 22088530, 22558375, 23720348
- EVA1C: PMID 24556999, 21945675, 20966128, 23383138, 22116364, 22129966
- F3: PMID 21452776, 23324433, 21241150, 21310047, 23334236, 20693919
- F9: PMID 21740747, 21268167, 22736991, 21175775, 20837168, 20378327
- FGF13: PMID 20953876, 22888341, 20151873, 21962743, 23258255, 21734552
- FLVCR1: PMID 24726967, 23327027, 23213511, 21146196, 21090666, 24799784
- FN1: PMID 22082039, 23997586, 20576405, 23683037, 21901187, 24361041
- GCG: PMID 20435401, 21184790, 23626720, 24679930, 21836527, 24741367
- GCK: PMID 20373787, 20025276, 20028018, 21591802, 23820656, 23841709
- GFAP: PMID 23214248, 21485084, 22392117, 21906524, 21036354, 22193443
- GGH (gamma-glutamyl hydrolase): PMID 21256199, 22699876, 19844859, 21572278, 22384560, 24650275
- GINS1: PMID 24373049, 21925257, 23608332, 24575769, 19806323, 24782134
- GJA1: PMID 22158589, 20977841, 20977841, 21981311, 21290840, 21290840
- GPX1: PMID 23417770, 20558008, 22842195, 22773438, 24024339, 21870645
- GSTK1: PMID 20712880, 24641376, 22896977, 22178878, 22119775, 24671350
- GTF2A1L: PMID 20099924, 20699594, 21501845, 20170142, 20364856, 21099054
- HBA1: PMID 24732653, 21693320, 23706531, 20217127, 21335465, 20068326
- HBB: PMID 23895523, 21200206, 20850780, 23910018, 23609478, 20450503
- HMOX1: PMID 23981556, 23981556, 21106654, 22357514, 20819606, 20819606
- HPD: PMID 23800752, 24159495, 22249953, 22944321, 23643075, 20871989
- HSPA4: PMID 22173500, 24836643, 20499070, 23335996, 24415294, 20373120
- HSPA5: PMID 23549286, 24864159, 21429313, 20568450, 21251387, 24131844
- ICAM1 (intercellular adhesion molecule 1): PMID 20497711, 21698053, 23184208, 21374892, 23904363, 21244738
- IFNAR1: PMID 21888509, 24196097, 22211674, 21681474, 23830850, 20380974
- IFNG: PMID 21560314, 22913181, 23470144, 25049723, 20423004, 21485080
- IGFBP1: PMID 23198934, 23198934, 24211688, 24211688, 23597776, 24661525
- IGLL2P: PMID 24243927, 21735254, 20582785, 22304563, 22696141, 24126895
- IGLL3P: PMID 19786333, 22841996, 21114550, 22266357, 22709558, 23237817
- IL10: PMID 20856834, 21215028, 24045636, 23802673, 20462048, 24908737
- IL13: PMID 23070939, 23168142, 22500464, 22326210, 24932624, 20357504
- IL1B: PMID 20980348, 20541729, 23650798, 23650798, 20625799, 24812852
- IL2: PMID 20856834, 20462048, 23470144, 21335161, 21910071, 21910071
- IL27: PMID 23127397, 24721403, 24229602, 23127399, 23702425, 23359983
- IL4: PMID 23147377, 20856834, 21560314, 22752699, 22664436, 23127397
- IL6 (interleukin 6): PMID 20683753, 21621276, 21867982, 21978221, 22760836, 24045486
- INS: PMID 23187990, 24730439, 23569776, 21621276, 22220227, 22220227
- IRF6: PMID 20605608, 20637158, 25095635, 24959004, 23732461, 20804653
- ISYNA1: PMID 20738803, 21712628, 20980348, 22135691, 20497551, 20238052
- KRT6B: PMID 20572456, 22145255, 22510061, 22834306, 23504972, 23131281
- KSR1: PMID 22092537, 22903046, 24031992, 23312959, 22331431, 21819666
- LCN1: PMID 20600381, 23775639, 22347558, 20362434, 23553105, 23236844
- LCN2: PMID 23033926, 21827441, 19890625, 22500534, 23646044, 23931044
- LDHA: PMID 24791335, 21240607, 22416895, 23024799, 21989311, 23798150
- LEP: PMID 21850940, 20303124, 21560347, 23296817, 20540861, 22387703
- LGALS13 (galectin 13): PMID 19950104, 22798650, 24425815, 24510977, 20882410, 24929933
- LNPEP: PMID 21605919, 20715422, 21112838, 22688305, 23016872, 20696767
- LYZ: PMID 20136093, 22525756, 24342799, 24703437, 23234171, 21763113
- MAPK3 (mitogen-activated protein kinase 3): PMID 21475016, 20110395, 22289531, 22289531, 21196724, 22553631
- MCCC2: PMID 21075907, 23710054, 22199212, 21984664, 21551333, 20118287
- MINDY3: PMID 20631293, 20410468, 20410468, 22357913, 19823944, 23966587
- MMEL1: PMID 21029641, 22671278, 24094975, 20006199, 21866658, 20237147
- MMP1: PMID 21488874, 21288455, 23124168, 24382225, 24382225, 23500174
- MMP2: PMID 21143481, 23666819, 22815623, 21608228, 22498918, 20471768
- MMP9: PMID 21146069, 21864497, 21864497, 22044529, 21608228, 22498918
- MPO: PMID 24479950, 23912155, 20850780, 19324400, 21479178, 22145414
- MTG1: PMID 20506301, 24117008, 20151179, 21443596, 20922551, 22558375
- MUC7: PMID 20462001, 20331428, 19633915, 24483086, 21922835, 25055648
- NACC1: PMID 24277028, 20059541, 25055690, 25051684, 22012827, 19835974
- NDUFA5 (NADH:ubiquinone oxidoreductase subunit A5): PMID 25060660, 24440631, 23225099, 20693449, 23238061, 23414076
- NELFCD: PMID 23284794, 21485080, 23127397, 20979845, 21259404, 24378593
- NFAT5: PMID 22071693, 23867654, 21228109, 21228109, 20852262, 21496801
- NFKB1: PMID 23185769, 20681284, 21427860, 22090177, 20484854, 21977809
- NFKB2: PMID 23185769, 22090177, 19487985, 22485231, 22406301, 21675116
- NGF (nerve growth factor): PMID 20540266, 21831488, 21343523, 21675117, 24614335, 24614335
- NHS: PMID 22690512, 21966693, 22662550, 20509346, 22356061, 21834300
- NONO: PMID 20374448, 23955413, 20953635, 20309584, 22765308, 21329729
- NPHS1: PMID 21190378, 22920336, 23928270, 21193144, 20122664, 21071983
- NR3C2: PMID 20686170, 23193117, 22067261, 22302095, 24909545, 21343325
- OCLN (occludin): PMID 21176921, 20138843, 22534246, 23001813, 23018187, 20096227
- OPTN: PMID 21412215, 20872118, 20872118, 23202047, 21338466, 20711775
- OXSM: PMID 22322847, 22097147, 20822503, 21797125, 21938482, 20965604
- P2RY2: PMID 22238541, 20056605, 19726132, 24130530, 21321307, 23044342
- PCNA: PMID 22259992, 21079895, 24747484, 24849425, 21572278, 24380310
- PHETA1: PMID 20387819, 23578634, 21640134, 21847993, 20119857, 19840855
- PLAT: PMID 21620660, 22131392, 24751787, 20094009, 20693919, 22016106
- PLAU: PMID 20508559, 23228946, 20718185, 20456264, 20886794, 22382590
- PLG: PMID 20185649, 20373883, 23256386, 24305330, 24558405, 21346556
- PLXNA3: PMID 23896136, 23063988, 22364771, 24588433, 21605919, 23910018
- PNPLA3: PMID 23160031, 24033946, 20471407, 22493727, 21439968, 22176969
- POLD4: PMID 22573375, 23762126, 22553631, 21982764, 21439968, 21712438
- POMC: PMID 21539900, 21539900, 23106106, 21513438, 20931858, 23390842
- POTEF (POTE ankyrin domain family member F): PMID 22514026, 24535884, 21411219, 23596789, 24113811, 19818767
- PPARG: PMID 22173500, 21373751, 22762256, 22759755, 20737951, 23856144
- PPT1: PMID 21695577, 21621722, 23997104, 20458901, 22152777, 21780176
- PR@: PMID 20528029, 20536198, 20405885, 21627127, 20374532, 23614407
- PRCP: PMID 24418935, 24556999, 23407495, 23314106, 21077781, 20702602
- PRDX2: PMID 20178686, 23446019, 21653634, 21214263, 22466073, 23306279
- PRL (prolactin): PMID 19782352, 22492879, 23998115, 24190428, 19844859, 22531487
- PRSS3: PMID 21036361, 24518322, 20405833, 21256664, 20564032, 20024930
- PTH: PMID 19997019, 23756875, 22886306, 22712894, 22712894, 21884781
- PVALB: PMID 19904983, 22324309, 21162592, 22707445, 24359529, 24640801
- RASGRF1: PMID 20117631, 24771143, 21359871, 21217070, 22115741, 24413762
- REG3A: PMID 21106899, 23300309, 21574497, 24782134, 24782134, 24772976
- REXO1L1P: PMID 23387279, 22860405, 21870645, 22005502, 23340606, 23090685
- RHO: PMID 21051915, 20450256, 22131392, 20709401, 22587017, 20238062
- RNASEH2A: PMID 23173261, 23073793, 22984542, 21629969, 22805152, 22566503
- ROCK1: PMID 23841780, 23615430, 21998272, 22295842, 22295842, 24797371
- ROS1: PMID 20398238, 20221741, 22155470, 24824691, 21806969, 21784589
- RRBP1: PMID 21724008, 24034366, 21308360, 22190138, 20807229, 20627025
- S100A1: PMID 23561150, 21419720, 22052576, 20575290, 23905375, 24312588
- SELE: PMID 21914281, 24094975, 21222049, 24879290, 24708631, 23719650
- SERPINB2: PMID 24171024, 22227956, 20185343, 20110652, 20110652, 24243759
- SERPINF2 (serpin family F member 2): PMID 24191620, 23626816, 25010468, 23373590, 21535775, 20483184
- SGSM3: PMID 20338587, 23712906, 24428324, 24039883, 23800736, 20880186
- SHBG: PMID 20510033, 21423676, 22249953, 24771805, 24170570, 21888642
- SLC12A1: PMID 24848496, 22250214, 21307126, 21307126, 21228109, 23108645
- SLC12A2: PMID 22250214, 20400641, 24623142, 20874805, 23981180, 21464992
- SLC17A5: PMID 24022646, 23843880, 22428762, 23948080, 24579678, 24250580
- SLC25A16: PMID 21652531, 23063936, 24533774, 20434530, 20131066, 21511265
- SLC25A20: PMID 19830417, 20462001, 21321998, 24459862, 22650070, 19633915
- SLC6A3: PMID 22142993, 22001787, 21419196, 21419196, 23642235, 21094956
- SLC7A1: PMID 23417770, 20558008, 23108613, 22228140, 23673724, 24586918
- SLC9A7: PMID 23548792, 20466943, 21147243, 21454253, 24831004, 21613418
- SNRPB: PMID 22361074, 20207077, 20220248, 21227578, 20471251, 23798136
- SOD1 (superoxide dismutase 1): PMID 22994004, 24385861, 23673724, 24526904, 23748136, 20238062
- SPRR2A: PMID 21058238, 21650209, 22227860, 23668600, 23125321, 23601877
- ST3GAL4: PMID 21471644, 21612681, 24398037, 23983373, 23948941, 22575973
- TAOK1: PMID 23676194, 23195681, 23232512, 21107632, 21427860, 21222049
- TLR2: PMID 22172266, 20345726, 20345726, 21567111, 24924884, 24924884
- TLR4: PMID 23911409, 20681284, 22496605, 22496605, 23980368, 21059178
- TNF: PMID 23912155, 20683753, 23214248, 22571497, 22693903, 21621276
- TP53: PMID 23359775, 23515840, 22658673, 23648293, 24199489, 24728105
- TRAPPC9: PMID 24102906, 23668033, 21992082, 24857249, 24755249, 19929457
- TSC1: PMID 21415153, 22462776, 21821326, 22169961, 24683481, 22679066
- TXN: PMID 22232384, 22210339, 22118640, 22525247, 19896357, 22000444
- TYRP1: PMID 24467223, 24521067, 19330535, 24311860, 19561161, 19597752
- VCAM1: PMID 23679091, 21629969, 21629969, 21427642, 23427395, 23648163
- VEGFA: PMID 24447470, 20440155, 23940955, 22759755, 23064553, 24732653
- VTRNA1-1: PMID 24932639, 20153690, 21849614, 23639808, 23340038, 23221408
- VWF (von Willebrand factor): PMID 22056526, 22032059, 21251003, 24476338, 20345726, 21735784
- WDTC1: PMID 21814116, 22533389, 23176416, 20435011, 22343797, 20097874
- WNK4 (WNK lysine deficient protein kinase 4): PMID 21927811, 21909387, 19875813, 20962898, 21071983, 20375989

Compound: sodium chloride
